Structure: midbrain mantle layer (part 2 of 2)
Species: Mus musculus
Database: Alliance of Genome Resources curated wild-type expression
Identifier: EMAPA:16977
Parent terms: part of midbrain lateral wall
Aspect: anatomical structure

Genes expressed here, continued:
- A130014H13Rik: (TS23, RNA in situ) PMID:21267068
- Esx1: (TS23, RNA in situ) PMID:21267068
- Gprasp2: (TS23, RNA in situ) PMID:21267068
- Ppargc1a (peroxisome proliferative activated receptor, gamma, coactivator 1 alpha): (TS23, RNA in situ) PMID:21267068
- Chrna6: (TS23, RNA in situ) PMID:21267068
- Synpr: (TS23, RNA in situ) PMID:21267068
- Gckr: (TS23, RNA in situ) PMID:21267068
- Mn1: (TS23, RNA in situ) PMID:21267068
- Fgfr1 (fibroblast growth factor receptor 1): (TS22, immunohistochemistry) PMID:22514272
- Zmat4: (TS23, RNA in situ) PMID:21267068
- Sorcs1 (sortilin-related VPS10 domain containing receptor 1): (TS23, RNA in situ) PMID:21267068
- Mir297-1: (TS23, RNA in situ) PMID:21267068
- Lhx4: (TS23, RNA in situ) PMID:21267068
- Dlg2: (TS23, RNA in situ) PMID:21267068
- Nrn1: (TS23, RNA in situ) PMID:21267068
- Ryk: (TS19, RNA in situ) PMID:23517308
- Slc6a11: (TS23, RNA in situ) PMID:21267068
- Slc6a4: (TS23, RNA in situ) PMID:21267068
- Kcnj12 (potassium inwardly-rectifying channel, subfamily J, member 12): (TS23, RNA in situ) PMID:21267068
- Slitrk1: (TS23, RNA in situ) PMID:21267068
- Dcx: (TS19, immunohistochemistry) PMID:21172336
- Alx3: (TS23, RNA in situ) PMID:21267068
- Mir218-2: (TS23, RNA in situ) PMID:21267068
- Robo1 (roundabout guidance receptor 1): (TS17, RNA in situ) PMID:17826360; (TS23, RNA in situ) PMID:21267068
- Gad1: (TS23, RNA in situ) PMID:21267068
- Snurf: (TS23, RNA in situ) PMID:21267068
- Mir382 (microRNA 382): (TS23, RNA in situ) PMID:21267068
- Isl2: (TS23, RNA in situ) PMID:21267068
- Usp9x: (TS20, RNA in situ) PMID:9178254
- Nkx2-2: (TS23, RNA in situ) PMID:21267068; (TS20, immunohistochemistry) PMID:19298856
- Pou3f3: (TS23, RNA in situ) PMID:21267068
- Pou2f2 (POU domain, class 2, transcription factor 2): (TS24, RNA in situ) PMID:24952961; (TS26, RNA in situ) PMID:24952961; 1 more
- Zfp488: (TS23, RNA in situ) PMID:21267068
- Nek7: (TS23, RNA in situ) PMID:21267068
- 9530091C08Rik: (TS23, RNA in situ) PMID:21267068
- Tmem178: (TS23, RNA in situ) PMID:21267068
- Cbln4: (TS23, RNA in situ) PMID:21267068
- Fam241b: (TS23, RNA in situ) PMID:21267068
- Slc24a3: (TS23, RNA in situ) PMID:21267068
- Syt13: (TS23, RNA in situ) PMID:21267068
- Nell2 (NEL-like 2): (TS23, RNA in situ) PMID:21267068
- Rftn1: (TS23, RNA in situ) PMID:21267068
- Avil: (TS23, RNA in situ) PMID:21267068
- Ccdc88c: (TS23, RNA in situ) PMID:21267068
- Slc30a3: (TS23, RNA in situ) PMID:21267068
- Arpp21: (TS23, RNA in situ) PMID:21267068
- Elmod1: (TS23, RNA in situ) PMID:21267068
- Rgmb (repulsive guidance molecule family member B): (TS22, RNA in situ) PMID:15053976; (TS23, RNA in situ) PMID:21267068
- Ndst3: (TS23, RNA in situ) PMID:21267068
- Lypd1: (TS23, RNA in situ) PMID:21267068
- Gpr165 (G protein-coupled receptor 165): (TS23, RNA in situ) PMID:21267068
- Nyap1: (TS23, RNA in situ) PMID:21267068
- Begain: (TS23, RNA in situ) PMID:21267068
- Comt: (TS23, RNA in situ) PMID:21267068
- Pla2g5: (TS23, RNA in situ) PMID:21267068
- Arxes1: (TS23, RNA in situ) PMID:21267068
- Mir466c-1: (TS23, RNA in situ) PMID:21267068
- Slc8a1: (TS23, RNA in situ) PMID:21267068
- Jmjd1c: (TS23, RNA in situ) PMID:21267068
- Mir466b-2: (TS23, RNA in situ) PMID:21267068
- Nkx6-2: (TS17, RNA in situ) PMID:20549744; (TS20, RNA in situ) PMID:19298856
- Dach1: (TS23, RNA in situ) PMID:21267068
- Pcp4: (TS23, RNA in situ) PMID:21267068
- Slc10a4: (TS23, RNA in situ) PMID:21267068
- Sp5: (TS23, RNA in situ) PMID:21267068
- Six4 (sine oculis-related homeobox 4): (TS19, immunohistochemistry) PMID:9551859; (TS17, immunohistochemistry) PMID:9551859
- Dmbx1: (TS23, RNA in situ) PMID:21267068
- Ptchd1 (patched domain containing 1): (TS23, RNA in situ) PMID:21267068
- Klhdc8a: (TS23, RNA in situ) PMID:21267068
- Man1a: (TS23, RNA in situ) PMID:21267068
- Tfap2d: (TS23, RNA in situ) PMID:21267068
- Nrg1: (TS23, RNA in situ) PMID:21267068
- Tpd52: (TS23, RNA in situ) PMID:21267068
- Rgs11: (TS23, RNA in situ) PMID:21267068
- Bhlhe23: (TS23, RNA in situ) PMID:21267068
- Trmt10c: (TS23, RNA in situ) PMID:21267068
- Hmgcs2: (TS23, RNA in situ) PMID:21267068
- Slc16a14 (solute carrier family 16 (monocarboxylic acid transporters), member 14): (TS23, RNA in situ) PMID:21267068
- Shisa7: (TS23, RNA in situ) PMID:21267068
- Zcchc7: (TS23, RNA in situ) PMID:21267068
- Lhfpl6: (TS23, RNA in situ) PMID:21267068
- C1ql4: (TS23, RNA in situ) PMID:21267068
- Grk3: (TS23, RNA in situ) PMID:21267068
- Chrm2: (TS23, RNA in situ) PMID:21267068
- Hs6st2: (TS23, RNA in situ) PMID:21267068
- Gpc5: (TS23, RNA in situ) PMID:21267068
- Mir669a-5: (TS23, RNA in situ) PMID:21267068
- Ephb1: (TS23, RNA in situ) PMID:21267068
- Nav2: (TS23, RNA in situ) PMID:21267068
- Erp27: (TS23, RNA in situ) PMID:21267068
- Dpp6: (TS23, RNA in situ) PMID:21267068
- Tulp4: (TS23, RNA in situ) PMID:21267068
- Sema6d: (TS23, RNA in situ) PMID:21267068
- Nrip3: (TS23, RNA in situ) PMID:21267068
- Mir669a-8 (microRNA 669a-8): (TS23, RNA in situ) PMID:21267068
- Ufsp1: (TS23, RNA in situ) PMID:21267068
- Sall3: (TS23, RNA in situ) PMID:21267068
- Stau2: (TS23, RNA in situ) PMID:21267068
- Kcnc4: (TS23, RNA in situ) PMID:21267068
- Snap91: (TS23, RNA in situ) PMID:21267068
- Chrnb3: (TS23, RNA in situ) PMID:21267068
- Rarg: (TS20, immunohistochemistry) PMID:8174226
- Stxbp2: (TS23, RNA in situ) PMID:21267068
- Dnajc6: (TS23, RNA in situ) PMID:21267068
- Jdp2: (TS23, RNA in situ) PMID:21267068
- Hsd11b2: (TS23, RNA in situ) PMID:21267068
- C230086J09Rik: (TS23, RNA in situ) PMID:21267068
- Cacna2d3 (calcium channel, voltage-dependent, alpha2/delta subunit 3): (TS23, RNA in situ) PMID:21267068
- Npas3: (TS23, RNA in situ) PMID:21267068
- Prune2: (TS23, RNA in situ) PMID:21267068
- Chd5: (TS23, RNA in situ) PMID:21267068
- Gchfr: (TS23, RNA in situ) PMID:21267068
- Gucy1b1: (TS23, RNA in situ) PMID:21267068
- Stk33: (TS23, immunohistochemistry) PMID:16176263
- Sema3f: (TS23, RNA in situ) PMID:21267068
- Pcdh10: (TS23, RNA in situ) PMID:21267068
- Ccser1: (TS23, RNA in situ) PMID:21267068
- Pax7: (TS23, RNA in situ) PMID:21267068
- Wnt5b: (TS23, RNA in situ) PMID:21267068
- Klhl29: (TS23, RNA in situ) PMID:21267068
- Cntn3: (TS23, RNA in situ) PMID:21267068
- Foxd4: (TS19, RNA in situ) PMID:8530406
- Mir466b-8: (TS23, RNA in situ) PMID:21267068
- Phox2a: (TS17, immunohistochemistry) PMID:9374403
- D130079A08Rik: (TS23, RNA in situ) PMID:21267068
- Prkar1b: (TS23, RNA in situ) PMID:21267068
- Ntng2: (TS23, RNA in situ) PMID:21267068
- Ptprr: (TS23, RNA in situ) PMID:21267068
- Dnajc12: (TS23, RNA in situ) PMID:21267068
- Ednrb: (TS23, RNA in situ) PMID:21267068
- Pex10: (TS23, RNA in situ) PMID:21267068
- Rasgef1b: (TS23, RNA in situ) PMID:21267068
- Bub3: (TS23, RNA in situ) PMID:21267068
- Grin2a: (TS23, RNA in situ) PMID:21267068
- Epb41l1: (TS23, RNA in situ) PMID:21267068
- Kndc1: (TS23, RNA in situ) PMID:21267068
- Mir669a-6 (microRNA 669a-6): (TS23, RNA in situ) PMID:21267068
- Rem2: (TS23, RNA in situ) PMID:21267068
- Rgma: (TS23, RNA in situ) PMID:21267068
- Dact1: (TS23, RNA in situ) PMID:21267068
- Evx2: (TS23, RNA in situ) PMID:21267068
- C130021I20Rik: (TS23, RNA in situ) PMID:21267068
- Serpine2: (TS23, RNA in situ) PMID:21267068
- Kcnt1 (potassium channel, subfamily T, member 1): (TS23, RNA in situ) PMID:21267068
- Amy (amylase complex): (TS23, RNA in situ) PMID:21267068
- Brap: (TS23, RNA in situ) PMID:21267068
- Asb4: (TS23, RNA in situ) PMID:21267068
- Ca11: (TS23, RNA in situ) PMID:21267068
- Samd7: (TS23, RNA in situ) PMID:21267068
- Six3: (TS22, RNA in situ) PMID:25579066; (TS23, RNA in situ) PMID:21267068
- Ly6h: (TS23, RNA in situ) PMID:21267068
- Pirt: (TS23, RNA in situ) PMID:21267068
- Syn2: (TS23, RNA in situ) PMID:21267068
- Gba2: (TS23, RNA in situ) PMID:21267068
- Enc1: (TS22, RNA in situ) PMID:28958789; (TS19, RNA in situ) PMID:28958789; 1 more
- Klhl13: (TS23, RNA in situ) PMID:21267068
- Mir669a-3: (TS23, RNA in situ) PMID:21267068
- Rmst: (TS21, RNA in situ) PMID:20062813; (TS17, RNA in situ) PMID:20062813; 2 more
- Dpf1: (TS23, RNA in situ) PMID:21267068
- Lin7a: (TS23, RNA in situ) PMID:21267068
- Mir206: (TS23, RNA in situ) PMID:21267068
- Prss43: (TS23, RNA in situ) PMID:21267068
- Adarb2: (TS23, RNA in situ) PMID:21267068
- Hs3st4: (TS23, RNA in situ) PMID:21267068
- Ppip5k2: (TS23, RNA in situ) PMID:21267068
- C230071H18Rik: (TS23, RNA in situ) PMID:21267068
- Phf24: (TS23, RNA in situ) PMID:21267068
- Prnp: (TS21, RNA in situ) PMID:1353438
- Dnaaf2: (TS23, RNA in situ) PMID:21267068
- Trps1: (TS23, RNA in situ) PMID:21267068
- Crabp1: (TS17, immunohistochemistry) PMID:8090764
- Rbfox3: (TS20, immunohistochemistry) PMID:24496614
- Slc38a1: (TS23, RNA in situ) PMID:21267068
- Plppr2: (TS23, RNA in situ) PMID:21267068
- Parvb: (TS23, RNA in situ) PMID:21267068
- Csmd3: (TS23, RNA in situ) PMID:21267068
- Onecut1 (one cut domain, family member 1): (TS17, RNA in situ) PMID:9441665; (TS23, RNA in situ) PMID:21267068
- Mir296: (TS23, RNA in situ) PMID:21267068
- Thsd7a: (TS23, RNA in situ) PMID:21267068
- Ntrk1: (TS23, RNA in situ) PMID:21267068
- Tshz1: (TS23, RNA in situ) PMID:21267068
- Syt1: (TS23, RNA in situ) PMID:21267068
- Pou6f2: (TS23, RNA in situ) PMID:21267068
- Plekha5: (TS23, RNA in situ) PMID:21267068
- Numbl: (TS20, RNA in situ) PMID:9169836
- Srgap2: (TS23, RNA in situ) PMID:21267068
- Prkg1: (TS23, RNA in situ) PMID:21267068
- Ptprk: (TS23, RNA in situ) PMID:21267068
- Nxph4: (TS23, RNA in situ) PMID:21267068
- Mir466: (TS23, RNA in situ) PMID:21267068
- Scrt2: (TS23, RNA in situ) PMID:21267068; (TS20, RNA in situ) PMID:16773660
- Slc17a8: (TS23, RNA in situ) PMID:21267068
- Mir467c (microRNA 467c): (TS23, RNA in situ) PMID:21267068
- Emx2: (TS23, RNA in situ) PMID:21267068
- Prox1: (TS23, RNA in situ) PMID:21267068
- Sema6a (sema domain, transmembrane domain (TM), and cytoplasmic domain, (semaphorin) 6A): (TS23, RNA in situ) PMID:21267068
- Opcml: (TS23, RNA in situ) PMID:21267068
- Kif1a: (TS23, RNA in situ) PMID:21267068
- Erbb4: (TS23, RNA in situ) PMID:21267068
- Epb41l4b: (TS23, RNA in situ) PMID:21267068
- Fign: (TS23, RNA in situ) PMID:21267068
- Lmx1a (LIM homeobox transcription factor 1 alpha): (TS23, RNA in situ) PMID:21267068; (TS21, RNA in situ) PMID:20062813; 2 more
- Crtac1: (TS23, RNA in situ) PMID:21267068
- Rnpc3: (TS23, RNA in situ) PMID:21267068
- 5830411J07Rik: (TS23, RNA in situ) PMID:21267068
- Zim1: (TS23, RNA in situ) PMID:21267068
- Mir669a-7: (TS23, RNA in situ) PMID:21267068
- Uncx: (TS23, RNA in situ) PMID:21267068
- Btbd3 (BTB domain containing 3): (TS23, RNA in situ) PMID:21267068
- Dab1: (TS23, RNA in situ) PMID:21267068
- Pou4f1: (TS20, immunohistochemistry) PMID:19298856; (TS23, RNA in situ) PMID:21267068; 1 more
- Mir669a-2: (TS23, RNA in situ) PMID:21267068
- Crabp2: (TS23, RNA in situ) PMID:21267068
- Onecut2: (TS23, RNA in situ) PMID:21267068
- Vstm2b: (TS23, RNA in situ) PMID:21267068
- Rprm (reprimo, TP53 dependent G2 arrest mediator candidate): (TS23, RNA in situ) PMID:21267068
- Arrb1 (arrestin, beta 1): (TS23, RNA in situ) PMID:21267068
- Tfap2b: (TS23, RNA in situ) PMID:21267068
- Chrna5: (TS23, RNA in situ) PMID:21267068
- Nin (ninein): (TS23, RNA in situ) PMID:21267068
- Pitx1: (TS23, RNA in situ) PMID:21267068
- Sncg: (TS23, RNA in situ) PMID:21267068
- Tal1: (TS19, RNA in situ) PMID:37298722; (TS23, RNA in situ) PMID:21267068
- Zbtb7c: (TS23, RNA in situ) PMID:21267068
- Mir218-1: (TS23, RNA in situ) PMID:21267068
- Kbtbd4: (TS23, RNA in situ) PMID:21267068
- Rora: (TS23, RNA in situ) PMID:21267068
- Cplx1 (complexin 1): (TS23, RNA in situ) PMID:21267068
- Cntn6: (TS23, RNA in situ) PMID:21267068
- Robo3: (TS23, RNA in situ) PMID:21267068
- Mir669a-1: (TS23, RNA in situ) PMID:21267068
- Kiz: (TS23, RNA in situ) PMID:21267068
- Mir654: (TS23, RNA in situ) PMID:21267068
- Mir466b-4: (TS23, RNA in situ) PMID:21267068
- Pgr15l: (TS23, RNA in situ) PMID:21267068
- Inka2: (TS23, RNA in situ) PMID:21267068
- Zbtb16: (TS17, RNA in situ) PMID:7623123
- Myo10: (TS23, RNA in situ) PMID:21267068
- Dusp26: (TS23, RNA in situ) PMID:21267068
- Mir145a: (TS23, RNA in situ) PMID:21267068
- Fibcd1: (TS23, RNA in situ) PMID:21267068
- Igsf21: (TS23, RNA in situ) PMID:21267068
- Fam184a: (TS23, RNA in situ) PMID:21267068
- Cxadr: (TS23, RNA in situ) PMID:21267068
- Add2: (TS23, RNA in situ) PMID:21267068
- D930028M14Rik (RIKEN cDNA D930028M14 gene): (TS23, RNA in situ) PMID:21267068
- Sox8: (TS23, RNA in situ) PMID:21267068
- 6330444E15Rik: (TS23, RNA in situ) PMID:21267068
- Tcerg1l: (TS23, RNA in situ) PMID:21267068
- Gfra1 (glial cell line derived neurotrophic factor family receptor alpha 1): (TS23, RNA in situ) PMID:21267068
- Mir665: (TS23, RNA in situ) PMID:21267068
- Alcam: (TS23, RNA in situ) PMID:21267068
- Atxn7: (TS23, RNA in situ) PMID:21267068
- Slc4a3 (solute carrier family 4 (anion exchanger), member 3): (TS23, RNA in situ) PMID:21267068
- Nova2: (TS23, RNA in situ) PMID:21267068
- Fzd1: (TS19, RNA in situ) PMID:18364260
- H2-Oa: (TS23, RNA in situ) PMID:21267068
- Plk2: (TS23, RNA in situ) PMID:21267068
- Scrn1: (TS23, RNA in situ) PMID:21267068
- Rspo2: (TS23, RNA in situ) PMID:21267068
- Epb41l4a: (TS23, RNA in situ) PMID:21267068
- Clcn2: (TS23, RNA in situ) PMID:21267068
- Ddx17 (DEAD box helicase 17): (TS23, RNA in situ) PMID:21267068
- Zdbf2: (TS23, RNA in situ) PMID:21267068
- Mir672 (microRNA 672): (TS23, RNA in situ) PMID:21267068
- Agap1: (TS23, RNA in situ) PMID:21267068
- Mest: (TS20, RNA in situ) PMID:28958789; (TS19, RNA in situ) PMID:28958789
- Chst15: (TS23, RNA in situ) PMID:21267068
- Evx1: (TS23, RNA in situ) PMID:21267068
- Ndst4: (TS23, RNA in situ) PMID:21267068
- Dynll2: (TS23, RNA in situ) PMID:21267068
- Gjc1: (TS23, RNA in situ) PMID:21267068
- Tspan7 (tetraspanin 7): (TS23, RNA in situ) PMID:21267068
- Kcnk1: (TS23, RNA in situ) PMID:21267068
- Mef2c: (TS23, RNA in situ) PMID:21267068
- Cacna2d2: (TS23, RNA in situ) PMID:21267068
- Ntn1: (TS21, RNA in situ) PMID:34169076; (TS20, RNA in situ) PMID:34169076; 3 more
- Dlgap4: (TS23, RNA in situ) PMID:21267068
- Pfkp: (TS23, RNA in situ) PMID:21267068
- Lpar2: (TS23, RNA in situ) PMID:21267068
- Tcf12: (TS20, RNA in situ) PMID:28958789; (TS19, RNA in situ) PMID:28958789
- Washc5 (WASH complex subunit 5): (TS23, RNA in situ) PMID:21267068
- Grid1: (TS23, RNA in situ) PMID:21267068
- Gpd1: (TS23, RNA in situ) PMID:21267068
- Ago1: (TS23, RNA in situ) PMID:21267068
- Myf5: (TS17, knock-in reporter) PMID:10603349
- Nr4a2: (TS22, immunohistochemistry) PMID:22514272; (TS20, immunohistochemistry) PMID:24496614
- Irs4: (TS23, RNA in situ) PMID:21267068
- Sox2: (TS23, RNA in situ) PMID:21267068
- Otx2: (TS23, RNA in situ) PMID:21267068
- Npy: (TS23, RNA in situ) PMID:21267068
- Mir466b-7 (microRNA 466b-7): (TS23, RNA in situ) PMID:21267068
- Slc6a5 (solute carrier family 6 (neurotransmitter transporter, glycine), member 5): (TS23, RNA in situ) PMID:21267068
- Nexmif: (TS20, RNA in situ) PMID:19524067
- S100a10: (TS23, RNA in situ) PMID:21267068
- Calb1: (TS23, RNA in situ) PMID:21267068
- Arl8b (ADP-ribosylation factor-like 8B): (TS23, RNA in situ) PMID:21267068
- Jag2 (jagged 2): (TS20, RNA in situ) PMID:9486542
- Astn2: (TS23, RNA in situ) PMID:21267068
- Tle2: (TS23, RNA in situ) PMID:21267068
- Fhod3: (TS23, RNA in situ) PMID:21267068
- Slc18a3: (TS23, RNA in situ) PMID:21267068
- Barhl1: (TS23, RNA in situ) PMID:21267068
- Slc6a15: (TS23, RNA in situ) PMID:21267068
- Prickle1: (TS23, RNA in situ) PMID:21267068
- Ntm (neurotrimin): (TS23, RNA in situ) PMID:21267068
- Shisal1: (TS23, RNA in situ) PMID:21267068
- Unc5b: (TS23, RNA in situ) PMID:21267068
- Bicd1: (TS23, RNA in situ) PMID:21267068
- Ttc41 (tetratricopeptide repeat domain 41): (TS23, RNA in situ) PMID:21267068
- Zeb2: (TS23, RNA in situ) PMID:21267068
- 9630041I06Rik: (TS23, RNA in situ) PMID:21267068
- Vat1l: (TS23, RNA in situ) PMID:21267068
- Plb1: (TS23, RNA in situ) PMID:21267068
- Irx1: (TS23, RNA in situ) PMID:21267068
